Disease: aniridia 1
Species: Homo sapiens
Database: Rat Genome Database disease ontology annotations
Description: An aniridia that has material basis in heterozygous mutation in the PAX6 gene on chromosome 11p13. Additional ocular anomalies are also common.
Identifier: DOID:0070532
Synonyms: AN1; cataracts, congenital, with late-onset corneal dystrophy
Parent terms: is a autosomal dominant disease; is a aniridia; is a corneal dystrophy; is a cataract
Evidence codes: IAGP association of genotype and phenotype; ISS sequence or structural similarity

Genes annotated directly (3):
- ELP4 (elongator acetyltransferase complex subunit 4): IAGP from ClinVar
- PAX6 (paired box 6): IAGP from ClinVar; IAGP from OMIM; IAGP from ClinVar PMID:10234503; 34 more
- WT1 (WT1 transcription factor): IAGP from ClinVar PMID:11182928; IAGP from ClinVar PMID:1302008; IAGP from ClinVar PMID:15150775; 2 more
